Organism: Homo sapiens
Source: Harmonizome dataset PFOCR Pathway Figure Associations 2024
Set type: pathway
Association: protein-pathway associations extracted from figures in published literature
Measurement: association by literature curation

Genes (17):
- MPI (mannose phosphate isomerase)
- SRF (serum response factor)
- NLK (nemo like kinase)
- DAXX (death domain associated protein)
- MAX (MYC associated transcriptional regulator X)
- JUND (JunD proto-oncogene, AP-1 transcription factor subunit)
- MEF2C (myocyte enhancer factor 2C)
- TNF (tumor necrosis factor)
- TRAF6 (TNF receptor associated factor 6)
- EGF (epidermal growth factor)
- TRADD (TNFRSF1A associated via death domain)
- TRAF2 (TNF receptor associated factor 2)
- GRB2 (growth factor receptor bound protein 2)
- NF1 (neurofibromin 1)
- CD14 (CD14 molecule)
- TAB2 (TGF-beta activated kinase 1 (MAP3K7) binding protein 2)
- FLNA (filamin A)

Set: PMC10975890__F1
MAPK signaling pathway (KEGG: 04010) enriched in bovine fibroblasts infected with B (Pathway Figure Optical Character Recognition, )
Study: PMC10975890
Link: https://pfocr.wikipathways.org/figures/PMC10975890__F1.html
